GO term: acetylcholine binding
Species: Macaca mulatta
Database: Gene Ontology annotations
Description: Binding to acetylcholine, an acetic acid ester of the organic base choline that functions as a neurotransmitter, released at the synapses of parasympathetic nerves and at neuromuscular junctions.
Identifier: GO:0042166
Parent terms: is a cation binding
Aspect: molecular function
Evidence codes: IEA electronic annotation; ISS sequence or structural similarity

Genes annotated directly (6):
- ACHE (acetylcholinesterase): enables, IEA
- CHRNA1 (cholinergic receptor nicotinic alpha 1 subunit): contributes to, IEA
- CHRNA7 (cholinergic receptor nicotinic alpha 7 subunit): enables, IEA; ISS
- CHRNB1 (cholinergic receptor nicotinic beta 1 subunit): enables, IEA
- CHRNB2 (cholinergic receptor nicotinic beta 2 subunit): enables, IEA
- CHRND (cholinergic receptor nicotinic delta subunit): contributes to, IEA
